Gene set: positive regulation of small GTPase mediated signal transduction (GO:0051057)
Species: Drosophila melanogaster
Database: FlyEnrichr library GO Biological Process 2018
Set type: genes annotated to a Gene Ontology biological process

Genes (23):
CG4853 MESK4 Sur-8 CG7369 Mob4 Fgop2 Fnta Slmap CG9098 Sumo CG34393 Strip 14-3-3epsilon Pp1-87B cnk betaggt-I 14-3-3zeta MESK2 Sos ksr ave Cka Hmgcr
